Organism: Homo sapiens
Source: miEAA, GO Annotations indirect mature

microRNAs (117):
- hsa-miR-4426
- hsa-miR-335-5p
- hsa-miR-21-5p
- hsa-miR-3160-3p
- hsa-let-7a-5p
- hsa-miR-558
- hsa-miR-4755-3p
- hsa-miR-203a-3p
- hsa-miR-519a-3p
- hsa-miR-6790-3p
- hsa-miR-3671
- hsa-miR-124-3p
- hsa-miR-129-5p
- hsa-miR-93-5p
- hsa-miR-4796-3p
- hsa-miR-187-3p
- hsa-miR-6788-5p
- hsa-miR-200b-3p
- hsa-miR-4651
- hsa-miR-141-3p
- hsa-miR-22-3p
- hsa-miR-5006-5p
- hsa-miR-1-3p
- hsa-miR-130b-5p
- hsa-miR-143-3p
- hsa-miR-100-3p
- hsa-miR-6766-5p
- hsa-miR-548d-5p
- hsa-miR-577
- hsa-miR-5692a
- hsa-miR-3689d
- hsa-miR-8085
- hsa-miR-27b-3p
- hsa-miR-548ah-5p
- hsa-miR-6797-5p
- hsa-miR-17-5p
- hsa-miR-6756-5p
- hsa-miR-301b-3p
- hsa-miR-6731-5p
- hsa-miR-6878-3p
- hsa-miR-6851-5p
- hsa-miR-1193
- hsa-miR-200c-3p
- hsa-miR-6821-3p
- hsa-miR-26b-5p
- hsa-miR-4753-3p
- hsa-miR-519b-3p
- hsa-miR-130b-3p
- hsa-miR-27a-5p
- hsa-miR-95-5p
- hsa-miR-106a-5p
- hsa-miR-454-3p
- hsa-miR-6778-5p
- hsa-miR-1976
- hsa-miR-526b-3p
- hsa-miR-30c-2-3p
- hsa-miR-138-5p
- hsa-miR-4537
- hsa-miR-6878-5p
- hsa-miR-200a-3p
- hsa-miR-19b-3p
- hsa-miR-2392
- hsa-miR-3666
- hsa-miR-33a-5p
- hsa-miR-6848-3p
- hsa-miR-192-5p
- hsa-miR-125b-5p
- hsa-miR-20b-5p
- hsa-miR-4295
- hsa-miR-106b-5p
- hsa-miR-218-5p
- hsa-miR-101-3p
- hsa-miR-6843-3p
- hsa-miR-221-3p
- hsa-miR-186-5p
- hsa-miR-335-3p
- hsa-miR-452-5p
- hsa-miR-4647
- hsa-miR-3977
- hsa-miR-4801
- hsa-miR-215-5p
- hsa-miR-1305
- hsa-miR-4795-3p
- hsa-miR-519d-3p
- hsa-miR-6089
- hsa-miR-4511
- hsa-miR-130a-3p
- hsa-miR-1233-5p
- hsa-miR-19a-3p
- hsa-miR-378a-5p
- hsa-miR-196b-5p
- hsa-miR-556-5p
- hsa-miR-1249-5p
- hsa-miR-4662b
- hsa-miR-608
- hsa-miR-9-3p
- hsa-miR-4731-3p
- hsa-miR-301a-3p
- hsa-miR-5694
- hsa-miR-3609
- hsa-miR-24-3p
- hsa-miR-582-5p
- hsa-miR-30c-1-3p
- hsa-miR-4699-5p
- hsa-miR-9-5p
- hsa-miR-27a-3p
- hsa-miR-34a-5p
- hsa-miR-519c-3p
- hsa-miR-640
- hsa-miR-4779
- hsa-miR-4487
- hsa-miR-607
- hsa-miR-6757-5p
- hsa-miR-3133
- hsa-miR-4789-5p
- hsa-miR-20a-5p
- hsa-miR-10b-5p

microRNA set: negative regulation of signaling receptor activity (GO:2000272)
